# TG(22:0/22:4(7Z,10Z,13Z,16Z)/20:5(5Z,8Z,11Z,14Z,17Z))

Organism: Homo sapiens
Source: Harmonizome dataset HMDB Metabolites of Enzymes
Set type: metabolite
Association: protein-metabolite associations by manual literature curation
Measurement: association by literature curation

Genes (34):
APOA1, APOA4, APOA5, APOB, APOC3, APOE, CD36, CEL, CES1, CETP, CPT1A, CPT1B, CPT2, DGAT1, DGAT2, LIPA, LIPC, LIPE, LIPF, LIPG, LPL, MGLL, MOGAT1, MOGAT2, MOGAT3,
MTTP, P4HB, PLB1, PNLIP, PNLIPRP1, PNLIPRP2, PNPLA3, PNPLA4, SLC27A1

Link: http://www.hmdb.ca/metabolites/HMDB46802
